# pellagra

Organism: Homo sapiens
Source: Rat Genome Database disease ontology annotations
Evidence codes: ISS sequence or structural similarity

A nutritional deficiency disease that is characterized by deficiency of niacin (vitamin B3), has symptom gastrointestinal disturbance, anorexia, diarrhea, dementia, hallucinations, depression, psychosis, and/or non-specific skin changes, and has material basis in deficiency of niacin, often from inadequate diet, malabsorption, or medication side effects.

Genes annotated directly (1):
- QPRT (quinolinate phosphoribosyltransferase): ISS from MouseDO

Identifier: DOID:8457
Synonyms: niacin deficiency; niacin-tryptophan deficiency; Pellagras
Parent terms: is a Vitamin B Deficiency
